GO term: type 2 metabotropic glutamate receptor binding
Species: Macaca mulatta
Database: Gene Ontology annotations
Description: Binding to a type 2 metabotropic glutamate receptor.
Identifier: GO:0031799
Parent terms: is a G protein-coupled glutamate receptor binding
Aspect: molecular function
Evidence codes: IEA electronic annotation

Genes annotated directly (1):
- NHERF1 (NHERF family PDZ scaffold protein 1): enables, IEA
